PHKG1 (phosphorylase kinase catalytic subunit gamma 1)
Homo sapiens, KEA3, The Kinase Library library

Content: substrates predicted from peptide-array kinase motifs

Predicted substrates (883):
SFPQ, PPP1R3D, KIF4A, USP43, KIF2C, PRKCQ, UBR5, IRS2, FANCA, BORCS6, WNK1, SLC8B1, AKAP9, NOS3, ATP1B4, AATF, PIKFYVE, PROSER2, PABPC1, THSD1, JUP, NFKB2, PLEK, SYK, LMO7,
RALA, DMTN, RIN1, CDC25A, MYH1, PELI1, FRYL, EP400, ARAP2, ATP10B, BIRC6, FOXO3, CIT, NFATC2IP, MAP3K5, SNTA1, PSMA2, PAK4, RUNX3, LPCAT2, ZNF407, VIPAS39, TNFRSF10A, CDK16, CEP68,
PRRC2A, SHC1, TROAP, BCR, FOXK2, FHOD3, SYN1, ATP2B1, MAST1, DUSP11, RAB40C, JADE3, PIP5K1B, SOX9, REV1, MOB3A, MTF2, PLEKHG3, KMT2D, FHOD1, CIC, PTPN12, GMDS, GRM7, KIF23,
EIF3E, RANGAP1, SKAP2, ZC3H18, RASSF4, GYS1, PHF3, TATDN2, SNAI2, EIF2AK3, CEP170, PREX1, EP300, PDE4A, PITPNB, MEFV, PPP1R13B, KCNK9, TCF20, ANKRD11, TRPM2, GRK4, ANK3, NKX3-1, HPS5,
HERC1, WAPL, TRA2B, IWS1, DES, NOX5, SPATS2L, GATA1, HMGB1, E2F1, UTP14A, DOCK6, GNA15, PDE4C, ARHGEF16, EGFR, WDR81, SETD2, SUGP2, RBM26, SPECC1, KLC3, EHD2, PKD2, E2F7,
MYBPC3, HID1, IQGAP3, PFKFB3, NHSL1, GRIN1, PEBP1, TAF2, HOXA9, GATA3, POLR3D, MAGI3, ARFGEF2, CDC42BPA, AQP8, BNIP3, CHRM1, MYH7, SEMA6C, DLGAP4, P2RY2, GLUL, SRSF3, GIT2, MLPH,
SPN, HEXIM1, MELK, GLI2, RAD54B, PTTG1, WDR20, PRRG4, SEPTIN1, TBC1D22B, MYH6, MYH3, CLK2, ITPRID2, YBX3, PRC1, AKAP5, H2AC18, CASKIN1, STX7, FOXP3, CAMKK1, FNIP1, NEK7, TMEM200A,
WIPF2, USP34, KNL1, CDCA7L, FAM219A, PDLIM5, MKI67, DISP2, ATRX, PFKM, TNNI3, LRCH4, ORAI1, PRKD2, KRT19, UBE2J1, PLXNB1, CLK3, DENND3, TIPE2, C1QBP, KCNK3, DPH7, TIMELESS, EXOC2,
SELENON, SH3BP2, SMTNL2, TJP3, RIN2, ARHGEF5, PPM1H, RIPOR2, HEXD, PINK1, ANK2, PKP2, HNRNPA3, TRIO, NF1, SYTL2, PACS2, RAB11FIP3, TRPC1, KIT, VHL, FOXO1, YWHAB, PDE4B, NSD2,
IRAG2, NUMBL, IL16, FRMD4B, WNK2, SCAF11, TCEAL1, ZC3H11B, ARHGAP39, TESK2, DAPP1, ZC3H11A, TMX1, RPL4, BMI1, KLC2, KCNJ16, RUNDC3A, RET, WDR37, ZZEF1, FOXK1, MRE11, RGPD2, RAPH1,
PDLIM2, ROCK2, EPRS1, SPNS1, HECW2, ARHGEF28, PLK1, ATF1, SPTBN1, CENPF, PML, CCDC88B, MYO9B, PPP4R3A, GRK7, CDR2L, ZFP36L1, RGPD5, BOP1, CORO1B, CDC7, HECTD4, CHEK2, ATG16L2, OSBPL3,
RNF19A, FGD6, MIDEAS, RPH3A, CDCA8, LAD1, DLC1, SF1, MAP4K2, TSN, RASGRP2, BLTP1, PABPC4, EEF2K, RPS6KA2, IRS4, SPIRE1, STK39, EDC3, PSRC1, DVL3, TP63, DMXL1, RPS6, RASGRP1,
CAMSAP3, DDA1, CDC27, PIK3R5, SCAF1, UBE2O, TNFRSF11A, RALBP1, DEF6, NADK, LMNA, PLPP6, UNK, THRAP3, ZFP91, MAP3K2, HCFC2, AGAP3, IRS1, URI1, ARHGDIA, STARD8, RNF10, HSPB7, INPPL1,
GRIA1, ZDHHC5, PRKD3, RAB25, YTHDC1, AMPH, CABLES1, PFAS, ABL2, SON, EHD4, RGS18, CDC25B, MAD1L1, LTV1, PPP4R4, PPP1R13L, ZC3HAV1, OSBPL5, GRIPAP1, IGFBP1, NHERF1, ADRB2, PPHLN1, FGF1,
NOP56, BSN, KCTD10, MTCL2, H2AC20, NET1, PKP1, DAPK1, DSN1, WWC1, PYGM, RGPD8, PUM1, PRPSAP2, PRM2, SLC12A8, BCL7C, RPS27L, JRK, BOD1L1, RICTOR, HASPIN, KCNJ8, KCTD3, CAD,
YWHAG, NUFIP2, PHF2, PLEKHA5, PRP4K, MCRIP1, MRTFA, ARHGAP35, LLGL1, NFATC1, AQP9, ARHGEF17, PABPC3, PTPN22, CASP9, RBM14, TIAM1, ATXN2, TBC1D4, AKAP13, CLCN2, SLC9A3, ACSS2, ZBTB21, MAK16,
TMEM169, OGT, RGPD4, OBSCN, DUOX1, FERMT3, KIF27, GANAB, RIC1, ATP8B1, PHLPP2, PDPK1, TACC3, KCNH2, NEDD4L, REV3L, TRA2A, GSDMD, PFKFB2, CYTH2, FAM13A, RAPGEF2, ELAPOR1, LSM11, CCSER2,
STARD13, AHCTF1, FGG, CERT1, NECTIN4, APBB2, RGPD6, CDK12, DDX3X, NEXN, IGF1R, SSH3, CASKIN2, DDX39A, NFKB1, RNF123, SLA2, SGTB, TRPC6, RPL28, DOCK7, COMMD3-BMI1, ADRA1A, MAST3, SOWAHB,
LMNB1, ZNF185, BEST1, BCL2L11, RHBDF1, DGKG, SACK1B, H2AC6, ADD3, ARHGAP15, DOCK8, NUDC, PYGB, NEK6, BMP2K, NEK11, RUFY1, TRPM8, BNC1, SLC66A2, NUP133, LATS1, BCAS1, TPPP, NCAPD2,
ANKRD50, SFXN5, RASGRP3, MADD, RANBP2, RIPOR3, SNRPA1, PRICKLE3, CCDC125, PRRC2C, PTPRA, SNX17, NHSL3, SUN1, PLEC, CACNA1C, CAMSAP1, TRAK1, TNFRSF4, SRSF12, SIPA1, SEMA6B, MBD4, DLG5, BLVRA,
ADAM22, NRGN, PHACTR4, BLTP2, RND3, LIMK2, ALPL, SV2B, ACTG1, LLGL2, TMC6, RALGAPA2, NLRP3, PAK3, MTMR14, TRAPPC14, PABPC1L2A, MYD88, ASAP1, CTTN, SGO1, FOXG1, TRAK2, MFF, REPS2,
ILDR1, RPS11, NGFR, SRSF2, RASA2, MAST4, RHBDF2, DGKD, CHERP, RPL34, RPRD2, DAP3, CEP170B, NUMB, NCF1, PPP1R3G, DEPDC5, CCDC88A, PLEKHA3, GTSE1, CREB1, RTKN, SASH3, ILF3, GATA2,
EIF2B4, MTSS1, PRR12, PDE3A, SCAF4, ACAP1, EEIG2, RBM17, ARHGAP23, SVIL, ARHGAP45, ZCCHC17, PCF11, NUP107, MINDY4, ERBB2, KCNMB4, SYNRG, MORC3, SRSF1, RUNX2, PABPC1L2B, NIN, PLCE1, SPATS2,
ASH1L, PHACTR2, DDX56, RASGRF1, PDE7A, ECT2, PFKP, PEX13, FN1, ALOX5, DENND6A, SLC45A4, CEP128, EXOC3L2, PARN, SYDE1, DAB2IP, ZNF212, VDR, SUCO, WNK4, ENAH, LIMCH1, VTN, ADRA1D,
MTSS2, UVRAG, SYTL1, TRIM17, TXNIP, ARHGEF18, MEX3C, FEN1, PPP1R12A, BDP1, SLA, H2AC21, NOP2, ANKRD33B, PKP4, REEP4, PPP1R18, PIMREG, PCNX1, NAV2, ADD1, GAP43, KPNA3, GATA6, RBM28,
RARA, PDE3B, DAPK3, PLCL1, UCKL1, SLC9A1, FAM53B, TACC2, MISP3, MACF1, CDCA7, WDR17, ARHGEF11, TPX2, ARHGAP21, SH3RF3, SAMSN1, TRPV1, DDX20, KCNK12, HLA-A, INCENP, CUL4A, PITPNM3, SP100,
USP24, NBR1, LATS2, CDK11A, AKAP12, CLASP2, GPATCH8, ITPR3, ETHE1, TESK1, CLSPN, ARAP3, ATOSB, GPR183, CRYBG1, LRFN4, CCDC120, SH3RF1, ADD2, NFX1, RPS6KA5, GPATCH11, HNRNPL, MAPKAP1, PPARGC1A,
RPL27A, RAP1GAP2, HRH1, MYH8, GPRIN1, CASR, AMFR, HDAC5, PNPLA7, MYH2, SEMA6A, PSIP1, SMTN, PRICKLE2, SRGAP2, PPP1R8, BMPER, SHANK1, FHIP1B, TFAP2A, GPRIN3, FARP2, CENPL, LDB1, UTP14C,
ABR, MTUS1, PKP3, SSH1, NGEF, S1PR1, CDK17, RPS6KA1, GLI1, BCCIP, NOLC1, CDK18, DMWD, SHISA2, CDCA2, ARHGEF26, DSP, SLC20A2, LTF, PIN1, ATP1A1, LEMD2, KMT2A, AURKB, ARID3A,
HOOK1, CDC42BPB, SRRM1, NEO1, HBP1, CHKB, PARP8, ZRANB2, RAD9A, OGFR, MYO18A, GEMIN2, PIK3AP1, CRACDL, DENND1C, RPS6KA4, PLEKHN1, GLCCI1, MDC1, SLC4A1, RASAL2, NSMCE4A, MTCL1, ORC3, LARP4B,
SYNPO, NAV1, RASSF1, ADCY5, MYCT1, PITPNA, RASAL3, HNRNPA1, STK11, CWF19L2, RGPD3, PLG, FTSJ3, VPS51, SASH1, ARHGEF7, PTPN11, VCP, TRAF2, AEBP2, PDE7B, PPP2R5D, LIMA1, PITPNM2, ZFYVE26,
AHNAK2, SHB, ARHGAP19, EPB41L4B, OSBPL10, DONSON, RGPD1, UTP20, SBNO1, CCDC82, KCNN2, RAF1, MAP3K11, CABLES2, MAP4K1, HIVEP2, TRPM7, BTK, ADAM17, OXR1, MARK2, LBR, PLCL2, MARCKSL1, H2AX,
RARG, PRKD1, LPAR1, CAMKK2, H2BC3, CCDC8, NHSL2, PAK6, EPS8L1, ABCB1, RRAD, GEM, PPP1R10, FANCM, KLF10, TP53, YWHAZ, SUPT16H, MYH4, SRSF4, PIM1, PIP5K1A, IL2RA, ACTB, RPS27,
SORBS1, SACK1H, ARHGAP9, KRT18, LYST, MTMR10, TWIST1, WDFY1, KCNK2, KIAA1614, AKAP6, GABRB3, NAV3, TLR5, CARMIL1, SYNJ1, PRKAG2, IL1A, ABL1, HIVEP3, LMBRD2, ARRB1, MARCKS, GPR15, EPB41L2,
PAK2, PDE4D, HNRNPA1L2, TACSTD2, NPM1, XPO1, EMSY, AGAP2, RNF217, PLD1, NSD1, SLC20A1, SH3PXD2A, PLCG2, H2AC19, FXYD1, EDNRA, SRRM2, FRMD8, INPP5D, TP53RK, KDM1A, KANK1, S1PR4, DOCK2,
ROCK1, PRRC2B, TFB1M, LIMD2, CDK13, CDK11B, REM2, SRC
